Organism: Drosophila melanogaster
Source: Alliance of Genome Resources disease annotations
Evidence codes: IEA electronic annotation

Associated genes (1):
- sage (salivary gland-expressed bHLH): implicated via orthology, IEA based on Mesp2 (Mmu)

Disease: spondylocostal dysostosis 2
A spondylocostal dysostosis that has material basis in homozygous or compound heterozygous mutation in the MESP2 gene on chromosome 15q26.1.
Identifier: DOID:0112362
Synonyms: MESP2-RELATED CONDITION; SCDO2; spondylocostal dysostosis 2, autosomal recessive; spondylocostal dysostosis type 2
Parent terms: is a Spondylocostal Dysostosis, Autosomal Recessive
